Interleukin-1 regulation of extracellular matrix
Homo sapiens, Enrichr library BioPlanet 2019

Set type: genes taking part in a curated pathway
Resource: https://tripod.nih.gov/bioplanet/

Genes (120):
IFNG, AMPD3, CCL20, COMP, JUN, CHI3L2, PLK2, CCL7, ANXA9, RGS4, IL1A, ATF2, PTGS2, GDF10, SAA2, ACP3, TXNRD1, CSF3, HSD11B1, SRGN, IL1B, DCN, PTX3, NAMPT, DUSP6,
CXCL8, BMP2, BMP4, HSD3B1, LCP1, SLC25A28, SERPINB4, CXCL6, COL1A2, MMP13, ID1, SERPINB3, GNRHR, CFH, RUNX1, MMP11, SMAD3, SERPINB2, CXCL2, PPARG, GDF5, IL1RN, NFKBIA, DLX5, CCL5,
NFKBIE, CCL8, IL15RA, TNF, MMP10, ALDH3A2, TNFRSF11B, PRKDC, CCL13, SMAD1, NR2F2, MT2A, INHBA, LIF, CAT, IL1R2, TNFAIP6, NOS2, ALDH1A1, SPP1, CSF2, SCIN, TNFAIP2, MMP3, A2M,
CXCL5, MED1, FOS, C3, FOSL1, CHI3L1, CCL2, SOD3, TNFAIP3, RELA, AKR1B1, HAPLN1, MATN2, MATN3, PLXDC2, FGF2, NFKB1, HLA-B, BIRC3, MMP12, RHOB, C1R, GREM1, KDM6B, MMP1,
IL6, PTGES, KLK6, RRAD, STMN2, LOX, CCL11, HBEGF, RGS5, CXCL3, COL2A1, CXCL1, ICAM1, FABP5, CCL4, FGFR2, ZFP36, PIM2, NR4A3, SOD2
